# islet cell tumor

Organism: Rattus norvegicus
Source: Alliance of Genome Resources disease annotations
Evidence codes: IEA electronic annotation; IEP expression pattern

A pancreatic cancer that is located in the pancreatic islet cells.

Associated genes (4):
- Atrx (ATRX, chromatin remodeler): marker via orthology, IEA based on ATRX (Hsa)
- Cdk4 (cyclin-dependent kinase 4): marker via orthology, IEA based on CDK4 (Hsa)
- Daxx (death-domain associated protein): implicated via orthology, IEA based on DAXX (Hsa)
- Pcsk1 (proprotein convertase subtilisin/kexin type 1): marker, IEP PMID:7925129

Further genes annotated to more specific terms (9):
- Btc (betacellulin)
- Cdk6 (cyclin-dependent kinase 6)
- Igf1r (insulin-like growth factor 1 receptor)
- Men1 (menin 1)
- Met (MET proto-oncogene, receptor tyrosine kinase)
- Mgmt (O-6-methylguanine-DNA methyltransferase)
- Pgf (placental growth factor)
- Slc2a2 (solute carrier family 2 member 2)
- Sstr4 (somatostatin receptor 4)

Identifier: DOID:1799
Synonyms: endocrine pancreas cancer; islet cell neoplasm; islet cell tumour; islet of Langerhans tumor; malignant pancreatic endocrine tumor; malignant pancreatic endocrine tumour
Parent terms: is a neuroendocrine tumor; is a pancreatic cancer; is a Pancreatic Neoplasms
Child terms with annotated genes: pancreatic endocrine carcinoma (9); non-functioning pancreatic endocrine tumor (2)
